Organism: Mus musculus
Source: miEAA, miRWalk GO mature

microRNAs (10):
- mmu-miR-149-5p
- mmu-miR-19b-3p
- mmu-miR-223-3p
- mmu-miR-297a-5p
- mmu-miR-301b-3p
- mmu-miR-324-3p
- mmu-miR-362-5p
- mmu-miR-425-5p
- mmu-miR-758-3p
- mmu-miR-9-5p

microRNA set: GO0030330 dna damage response signal transduction by p53 class mediator
